GO term: embryonic skeletal joint morphogenesis
Species: Xenopus tropicalis
Database: Gene Ontology annotations
Description: The process in which the anatomical structures of skeletal joints are generated and organized during the embryonic phase. A skeletal joint is the connecting structure between the bones of the skeleton.
Identifier: GO:0060272
Parent terms: is a embryonic skeletal system morphogenesis; part of embryonic skeletal joint development
Aspect: biological process
Evidence codes: IBA biological aspect of ancestor

Genes annotated directly (3):
- hoxd11 (homeobox D11): involved in, IBA
- hoxa11 (homeobox A11): involved in, IBA
- hoxc11 (homeobox C11): involved in, IBA
